RFX7 (regulatory factor X7)
Homo sapiens, ChEA3 tissue library, circulatory

Content: genes co-expressed with the factor in samples of this tissue

Co-expressed genes (300):
ZKSCAN1, RSF1, SETD5, PUM2, UBXN4, RPRD2, ASXL2, ATF7, CCSER2, TNRC6A, WAC, PAK2, ZNF318, ATRX, ZKSCAN8, IREB2, CREBBP, POGZ, PRRC2C, AFF1, YTHDC2, LATS1, GMCL1, GNAQ, SYNRG,
BPTF, RBM26, UBXN7, FCHO2, RAB30, FNDC3A, SP1, BRD10, DCAF10, KCTD12, ZBED3, TTC28, RNF38, PHF12, SLCO2A1, BRD4, BMPR2, NCOR1, PIAS1, EP300, EPAS1, SCAF11, YLPM1, DPP8, CGGBP1,
GABPA, RNF111, SOS1, SYNJ1, WDR26, ARID1A, BRWD3, BBX, NFAT5, MBTD1, RFC1, NHSL2, MLXIP, BKGD, TIA1, MECP2, STX16, ELK4, NFIB, CCNI, BTBD7, STOM, RALGAPA2, RFX3, RP11-183G22.1,
HIP1, RBM43, ASAP1, TAB2, WASL, TTC3, ZC3H11A, SON, CCP110, GATA3, PCMTD1, PPP2R5E, KDM2A, NID1, WWTR1, DENND5B, ELK3, ICE2, ZCCHC14, BGN, EIF4BP7, AEBP2, MTMR10, SUZ12, IRAK4,
PCDH17, NSD3, PHF21A, ZNF90, NR2F2, RPS6KB1, ATF7IP, ZMIZ1, LCORL, SRSF11, NCBP3, PHACTR4, SLC10A7, USP49, ZNF532, TMOD3, ZNF43, NEMF, KMT2A, SERPINH1P1, RASSF9, PRDM2, GOSR1, SOS2, KLF3,
DBT, TRIM33, C5orf24, SH3D19, EPM2AIP1, MBNL2, GAPDHP72, ZNF33A, SNX19P2, NFIC, ZFP36L1, MOSPD2, GPATCH8, ANKHD1-EIF4EBP3, PPP4R3B, MED13L, FBXL7, MRTFB, NCOA6, PHC1, ZNF423, CEP126, SRRM2, RPL6P2, ERCC4,
RPSAP29, IPO8P1, GRIK5, ZNF561, NFATC3, ZMAT3, NIPBL, MTRNR2L3, LRRC37A16P, FBXO11, SNX19P3, RUNX1T1, RCOR1, PIK3R3, TAB3, CROT, ZNF507, CCDC88A, ZBTB26, DHX36, IKZF5, PROSER1, PRP4K, SECISBP2L, SETD2,
RP11-169K16.8, TRIP11, ZMYM2, TNKS2, GSK3B, RPS4XP22, LYN, ANKHD1, LYSMD3, EMSY, PIK3C2B, RP11-439L8.2, BCLAF1, PHIP, SULF1, AAK1, CILK1, HNRNPA3P7, RAB14, DDX17, POTEF, CERT1, ZNF107, EEF1A1P24, FOXN3,
BOD1L1, DEGS2, CNN2P4, NPEPPS, RPL29P12, ADA2, RPL17P26, NREP, ANKRD17, USF3, AR, XIAP, AC016894.1, ARID4A, TRIM44, CCDC6, RPSAP45, EEF1A1P22, R3HDM1, RABGAP1, EFCAB14, SMAD9, ATXN2, AQP5, SENP6,
EMCN, SLC40A1, MAN1C1, BICD1, TMC7, CREB1, WDR45BP1, EEA1, RP4-706A16.3, VEZF1, QKI, ITSN2, ELMO1, RPL5P29, RAB3C, C2CD5, RP11-159H3.1, HNRNPA1P35, RPL7AP34, CEP68, CTD-2545G14.7, RP11-435I10.4, LEPROT, WNK1, SKAP2,
RP11-553P9.1, TIAL1, ARHGEF6, PLSCR4, MLLT10, RPL7P26, SMARCA2, SREK1, GLS, EEF1A1P29, KAT6B, ZNF609, SPRY3, FNBP1, ARL5B, RPS3AP22, TCAIM, RP11-745A24.2, FOXO1, FCHSD2, THOC2, FTH1P7, KAT2B, PDS5B, EPB41L4A,
MYO15B, ZNF770, TNRC6C, CDK19, PAPOLA, CAMSAP2, MED1, RERE, DIP2A, EEF1A1P9, CEP57, DLL1, DCAF5, LRRC37A4P, ZNF24, SPEN, RP11-680G24.4, RPS15AP5, CBFA2T2, RP11-7D5.2, AHCYL2, RAB27A, RPL12P15, MED28, ATOSA
